Organism: Homo sapiens
Source: ChEA3 tissue library, upper GI
Content: genes co-expressed with the factor in samples of this tissue

Co-expressed genes (300):
CYP46A1, FAM228B, XAF1, KYNU, TRAPPC3L, FCRL5, FBXO15, CCDC169, NOPCHAP1, ZNF37BP, MIPOL1, CLN5, REL, GBP4, SLC1A6, TPRXL, ATP9B, CFAP69, FAM241A, WDPCP, HLA-DQA1, KLRD1, SLC25A45, TMEM212, RPAP2,
METTL21A, PARP15, RPS4XP5, MCF2L2, RP11-749H20.3, CCDC144A, TBC1D8B, MYO15A, SPATA6L, ERVW-1, TMEM45A, L2HGDH, CHST12, ZNF493, ZC3H11D, ASTN2, ADAM32, KIAA1328, ASB3, IFI44L, FSIP2, DDHD1, PCDHA4, CCDC122, TPH2,
PGBD4, GNRHR2, ZNF471, SPP2, MTO1, CYSLTR1, ZBTB8B, TTC7B, FRK, GPR137C, SZT2, KCNV1, CFAP54, C2CD3, INTU, SMAD2, OPHN1, AKNA, RILPL1, SPTLC3, SOD2, POTEC, HTN1, IGHVII-30-43, KLLN,
CACNA1A, CEP43, LINC02898, CFLAR, SRD5A1, NEDD4, SYTL2, LRRC69, FAM111B, RP11-24B13.2, FAM124A, TCAF2, MARK2P10, AC073333.1, MAB21L3, ZKSCAN3, KPNA5, RP11-290O12.1, PCDHB1, ZNF480, C4BPB, C10orf95, FBXL18, KCNT1, RP11-153M7.3,
PUS7L, XRCC2, GLIPR1L2, KLHL34, ZNF414, MARCHF3, BLOC1S6, CTD-2062F14.2, FAAP24, LCLAT1, LRTM1, LILRB4, ZNF280B, ZNF268, TPT1P8, SAG, ZSWIM1, RP11-640I15.2, APOBEC3D, MMS22L, AP002962.1, SCIN, AC006509.7, ETFBKMT, SHISA9,
CDKL5, ZNF26, CTD-3006G17.2, RP3-428A13.1, RP1-76C18.1, ABC13-47656900H15.1, CD46P1, REXO1L1P, ADAMTSL3, PEAK1, OR4C50P, HNRNPA1P54, ZNF397, RIC8B, FBXO33, GPM6A, SAGE1, NPM1P40, MMAB, ESRRB, CA1, AC009299.4, SULT1B1, CAPS2, EIF4E,
GATA1, SUMF1, MFSD2B, OR7D2, PCDHA5, OR4N2, ZNF506, N4BP2L2, PRRG3, PLA2G4C, DCD, CRB1, EFR3B, FRG2B, CA5A, NABP1, TFDP2, AC073264.6, SYT14, SCYL3, EYA3, RP11-307A17.2, FAM221A, SDC3, GRAMD4P3,
RP11-38O23.4, RP11-536C10.3, ATAD3C, ZNF37A, AVL9, GCNT4, ABCC9, CTD-2267D19.7, PIAS2, FADS3, ATXN3, SLFN12L, SLC4A1AP, CFAP74, SLC4A8, KCNJ15, ALPK1, ACBD7, TNFRSF13C, RP11-22C8.1, SRGAP2B, AC019185.3, SFT2D2, DUXAP3, NXNL2,
ZNF774, SLC3A1, TTC39C, MTRFR, CACNB4, NAV3, KIR3DX1, MPV17L, PRAMENP, SCD5, BTBD1, PLCE1, TRABD2A, RHD, CLN3, TFPI, RP5-994D16.11, AL023875.1, TMC2, GDPGP1, SLC2A4, AC005255.6, MIA2, AF111168.1, RP11-126M14.1,
FADS6, UGGT2, ZNF527, PPM1N, TRIM41, ZSCAN30, AP1M1, C16orf54, SLC7A14, ADAMTS4, NFX1, SCAND2P, USP8, RP11-111M22.2, MOGAT3, RP11-154D6.2, RP11-93O17.2, CTD-2045M21.1, ZNF557, ITK, RP11-179A10.2, CRX, LLNLF-187D8.1, ZNHIT1, ZNF70,
POLR1D, TSLIG3C, SRGAP1, MLLT3, AC109486.1, ZNF280D, SULT1A1, COX7B, KARS1P3, RP11-480G7.2, CT45A8, SPATA17, SPIB, SLC24A2, ODF2L, RP5-928E24.4, IGHV3-16, ANKRD20A8P, ZNF445, HMGN1P14, RP11-354K4.1, RP11-10O17.1, ITGAX, RP11-270B14.1, LCMT2,
MYOG, ZNG1E, ARHGEF26, POTEI, RP11-492D6.3, SNRPBP1, PLD5, RP11-192C21.3, CCND3P2, NTNG1, CREBRF, MIDEAS, GOLGA8EP, SCLY, RP11-124L9.2, RP3-455H14.1, TTC39B, NMNAT1, ZNF121, CTCFL, MSR1, KCNE4, TOGARAM2, RP11-274M17.1, RP11-368M16.7

Transcription factor: POU5F2 (POU domain class 5, transcription factor 2)
